Organism: Mus musculus
Source: PathWhiz, Enrichment Map gene sets
Note: members projected from human orthologs

Genes (4):
- Cyp1a2 (cytochrome P450, family 1, subfamily a, polypeptide 2)
- Cyp2c50 (cytochrome P450, family 2, subfamily c, polypeptide 50)
- Cyp2d22 (cytochrome P450, family 2, subfamily d, polypeptide 22)
- Cyp3a16 (cytochrome P450, family 3, subfamily a, polypeptide 16)

Pathway: Clomipramine Metabolism Pathway
Identifier: PW000615
